Gene list: prdm1
Species: Homo sapiens
Database: Harmonizome dataset GeneRIF Biological Term Annotations
Description: PR domain containing 1, with ZNF domain. This gene encodes a protein that acts as a repressor of beta-interferon gene expression. The protein binds specifically to the PRDI (positive regulatory domain I element) of the beta-IFN gene promoter. Transcription of this gene increases upon virus induction. Two alternatively spliced transcript variants that encode different isoforms have been reported. [provided by RefSeq, Jul 2008] (NCBI Entrez Gene Database, 639)
Set type: biological term
Association: gene-biological term associations from literature-supported statements describing functions of genes
Measurement: association by literature curation

Genes (25):
IL12B, CRYBG1, LMO2, GCSAM, DKK1, JAZF1, MIRLET7A1, XBP1, SPI1, SP3, FOXO1, PAX5, MIR223, BACH2, TNIP1, EGR1, FOXO3, CIITA, IL10, PRDM1, ATG5, BCL6, SP1, BLTP3A, IRF8
